Organism: Xenopus laevis
Source: Alliance of Genome Resources disease annotations
Evidence codes: IEA electronic annotation

Associated genes (2):
- vcp.L (valosin containing protein L homeolog): implicated via orthology, IEA based on VCP (Hsa)
- vcp.S (valosin containing protein S homeolog): implicated via orthology, IEA based on VCP (Hsa)

Disease: inclusion body myopathy with early-onset Paget disease of bone with or without frontotemporal dementia 1
An inclusion body myopathy with Paget disease of bone and frontotemporal dementia that has material basis in heterozygous mutation in VCP on chromosome 9p13.3.
Identifier: DOID:0111385
Synonyms: IBMPFD1; inclusion body myopathy with early-onset Paget disease with or without frontotemporal dementia 1; INCLUSION BODY MYOPATHY WITH PAGET DISEASE OF BONE AND FRONTOTEMPORAL DEMENTIA TYPE 1; MSP1; multisystem proteinopathy 1
Parent terms: is a autosomal dominant disease; is a inclusion body myopathy with Paget disease of bone and frontotemporal dementia
